abnormal periocular mesenchyme morphology
Mus musculus, Mouse Genome Informatics, Mammalian Phenotype annotations of single-gene genotypes

any structural anomaly of the mesenchymal cells that give rise to the corneal endothelium, corneal stroma, sclera, iris stroma, ciliary muscle, ciliary stroma, and trabecular meshwork of the eye

Identifier: MP:0004054
Parent terms: is a abnormal eye development; is a abnormal head mesenchyme morphology
Child terms with annotated genes: abnormal periocular mesenchyme apoptosis (2)

Genes whose perturbation gives this phenotype (2):
- Aldh1a3 (aldehyde dehydrogenase family 1, subfamily A3): Aldh1a3<tm1.1Pcn>/Aldh1a3<tm1.1Pcn> PMID:16207763
- Alx1 (ALX homeobox 1): Alx1<em1Jian>/Alx1<em1Jian> PMID:35127681
